# positive regulation of gastro-intestinal system smooth muscle contraction

Organism: Macaca mulatta
Source: Gene Ontology annotations
Aspect: biological process
Evidence codes: IBA biological aspect of ancestor; IEA electronic annotation

Any process that activates or increases the frequency, rate or extent of gastro-intestinal system smooth muscle contraction.

Genes annotated directly (1):
- SPX (spexin hormone): involved in, IBA; IEA

Identifier: GO:1904306
Synonyms: up regulation of gastro-intestinal system smooth muscle contraction; up-regulation of gastro-intestinal system smooth muscle contraction; upregulation of gastro-intestinal system smooth muscle contraction
Parent terms: is a positive regulation of smooth muscle contraction; is a regulation of gastro-intestinal system smooth muscle contraction
Regulates: positively regulates gastro-intestinal system smooth muscle contraction
